Gene list: SNU1079
Species: Homo sapiens
Database: Harmonizome dataset CCLE Cell Line Gene Expression Profiles
Description: cell line derived from biliary_tract (Cancer Cell Line Encyclopedia)
Set type: cell line
Association: gene-cell line associations by differential expression of gene across cell lines
Measurement: gene expression by microarray

High expression (294):
CLDN2, QRICH2, STK17A, TRAM1, SPATA20, RBMY3AP, MYH6, RNF121, PFKFB3, ATP2A2, VPS41, ERBIN, MLH3, HKDC1, SERPINA12, CDH16, MALSU1, CACNA2D3, MMD, MRPS35, ZBED10P, ZC2HC1C, FOXS1, MMP24, LOC643733,
DEFB127, SPCS2, FLRT2, TGFB2, TM7SF3, C20orf96, LOC388942, MED21, STK38L, NADSYN1, PADI1, GPC6, CFAP221, KCTD21, CCDC198, CASQ1, HCG4B, CLMN, CDC14C, TNFSF12, SPTBN1, ZNF497, SLC22A3, TRAV24, NUDCD3,
KIAA0753, GRID1, STAG3, UNC5CL, FBP2, KLHL42, B4GALT4, RASA1, KRT19P2, PKHD1, ATXN10, LOC286190, USP35, ACSM1, TMEM123, FOLR1, BFSP1, LINC00113, ACLY, LOC100506718, LOC100506679, TLE1, COL4A3, APP, NUAK2,
PIRT, SLC10A1, LOC440028, SLC4A2, MAP3K21, PVR, WBP2NL, RSF1, TCTN2, DNAI7, NLGN3, NOTCH2, LRRN2, NLGN2, COL18A1, CERS2, WWC1, P4HA3, PALMD, PACS2, YTHDF1, RNF169, LINC00313, BAAT, ADSS2,
PPME1, LACTB2, YAP1, IGHV3-73, TTC29, AAMDC, NAGLU, FLJ16779, CYP3A5, SPEG, LFNG, LINC02873, TSPAN15, PADI3, CLVS1, LOC441204, LAMTOR1, ALG8, RPL13AP17, INTS13, NPY4R, FATE1, DAND5, RERG, PLCD3,
CLNS1A, ZMAT1, ARMC3, XPR1, HLF, PDE2A, GRIN2C, SPATS2L, KRAS, ARHGEF28, RAC1, SLC35F3, TIPARP-AS1, RPS3, POM121L9P, CEACAM3, ARSI, BEAN1, TMEM63B, SLC17A3, MYLK2, ACER3, GALNT10, FLJ20712, CFAP276,
BTBD7, NECTIN3-AS1, MUCL3, SPNS2, BICC1, TTLL6, PNPO, PPM1H, SERPINA2, LOC100507487, UXS1, SLC17A1, ZBTB18, ASIC3, GPATCH8, MIXL1, KALRN, TNS3, MORC4, TMEM106B, PGM2L1, CRTC1, LPP, HNF1B, NEU3,
IL18BP, ENDOV, PAFAH1B1, METTL17, RSPH14, TRAV25, CCNYL2, KRTAP19-3, LBP, CPA5, TM4SF4, PPIL6, KLHDC7A, ALCAM, ZNF281, CALML6, ZNF12, ZDHHC1, GLIS2, ITIH2, LACRT, SYCE1L, EFHB, ZNF449, EPHB2,
PDZD8, LPCAT1, PCDHA5, CYP3A4, SYNGR3, AHSG, LOC100506974, LOC100130950, PRAMEF11, CTTNBP2NL, LMAN1L, NPC1, AHCYL1, TNFRSF21, RSPO3, LOC100507513, MOSPD1, VN1R1, IGSF5, SULT1C2, STEAP3, VWA5B2, NARS2, SNX27, PAK1,
ZNF839, TSPAN10, WNK2, FGFR1OP2, KLHL29, C8G, POGLUT2, ZNF19, HEXIM1, DICER1-AS1, CCDC191, DNAJC5B, PDXK, OBSCN, CIMIP6, FAM81B, RBP5, COL20A1, ERGIC2, FHOD3, DRC2, ETFRF1, TUBA8, IAPP, ANKRD30A,
CD160, FBXO32, ARHGEF40, CHST9, RASSF8, AHNAK2, KIF3B, MSANTD1, AACSP1, CPD, SDR9C7, TEX19, CPNE7, CNNM1, RBCK1, SLC22A7, STAC2, LOC100289495, CD1E, CDK13, CCDC91, RAX2, DZIP1L, ADAMTSL3, PROP1,
DGAT2, FZD2, PLK5, NKAIN4, ARL10, TSPAN14, MYRIP, TMEM86A, PXDNL, SPATA46, ALOXE3, DNAJB13, PLA2G5, RNASE2CP, IARS2, PSAP, MS4A6E, DPY19L1, LOC100506431

Low expression (311):
RTRAF MAPK1IP1L APOC3 ATP5IF1 ATPAF1 MNAT1 TTLL5 MROH9 ZNF182 SPOUT1 CNIH1 ARPC5L TRMU B3GALT6 GPR84 FAR1 PGP TRMT44 NDUFAF3 MRPL20 SOCS4 NKX6-1 TALDO1 TOE1 H2AC4
TMEM203 SFXN1 EIF1AD MRPL16 RPS6KB2 CLP1 TMX1 PRPF38A LRRC66 TMEM223 GNB1L NEIL3 KTI12 CRYBB2P1 FTSJ1 GABRR1 TMEM258 MED19 CNOT9 LIN52 PPM1A SMDT1 EPM2A DUSP28 PDCD7
ZC3H12D TEX14 PSMA4 ELOA KAT5 KDM2A SMAP2 ECRG4 SAV1 LINC00574 LINC00612 ZCCHC17 MRPL57 UQCC3 CNPY2 LEO1 C9orf78 IPPK DLGAP5 C11ORF48 TRNAU1AP GOLGA5 PCDHGC4 TSR2 RTL10
PPIE LYRM2 ZNF770 FBXO34 CGRRF1 ETFDH GTF2B CNMD TIMM10 FAM120AOS BAG1 LOC100507217 DR1 GLE1 GRAMD2A ABCD4 GABRA2 HCCS RXFP1 MGA ATF7IP MAP10 MRPL50 DENND4A PSMD13
BRF2 UBAC1 WDHD1 PDILT LOC100506713 RNASEH2C PRLHR CCNK PTS DAOA-AS1 TRMT5 PAGR1 CDKN3 SEC61B CDADC1 IGSF6 MRPL53 ZRSR2 TIMM8B MYO3B UTP3 SNU13 PBRM1 PIGA PKHD1L1
POLR2G METTL4 KCNJ10 BOLA3 AFG2B PANK4 GLA SS18L2 LSM1 DMAC2L COX18 MTA2 WDR53 AGO3 ISM2 NUBPL CRHBP MCAT HIRA LOC100505570 PIN4 C15orf61 MUS81 FXYD7 TPT1-AS1
NRK KMT5A PPP1R10 SDHAF2 LINS1 POLE2 KIR2DL1 GTF2H5 INTS5 TOMM5 ING2 MTRF1 SVBP MEN1 FKBP2 TRAPPC2 C4orf54 NANOS1 MTO1 CSTF3 HECTD1 CZIB RGSL1 MTRES1 HK2
MPI ZFP69 NR5A1 CHAC2 CNTRL TMEM141 PRPF19 PYCR3 NELL1 IMMP1L LYG1 NMNAT1 LYAR ENTR1 LSM6 WARS1 SUGT1 GABRB1 AIRIM H2BC13 YY1 LCE3D INO80 RCHY1 GYS1
PGBD1 DANCR FLJ35816 ABHD14A RNF183 TRMT112 FDPS RBL1 NDC80 HAUS5 C8orf82 LOC100505784 TXNRD2 B4GALT2 TRPT1 PUS3 GPN2 MANEA EPYC LOC100129361 RPS19BP1 TMEM126B MAGEC1 TMEM175 OTUD5
BAG2 YIF1A TRUB2 LIN54 RTCA DPF1 NDUFA12 NFYC UXT MAGOH MED27 SLITRK1 LSM10 SYVN1 DNTTIP1 TMEM243 SLX4 THRAP3 GNL2 REXO4 HELQ SALL3 TMEM179B THAP7 RPF1
ZNF576 RRM1 NAV2-AS4 NPAP1 ZW10 FBXW2 PLK4 ZDHHC20 SNIP1 RLIM PPIH DMAC1 ANAPC11 PSMC3 ASF1A CDAN1 C3orf62 GLMN SPCS3 GTF2A2 MRPS15 ADRA2A INTS6 OMA1 PCDHGA1
TSLIG1 RRP7A COX7A1 SERPINB9 RBM4 SURF2 CST9L POLG CDCA5 PVALB ALDH3B2 SNUPN EMSY EXOSC4 LAMTOR2 ZDHHC12 NELFB FBXO45 INIP MAD2L1BP KYAT3 FRRS1L EXOSC3 DNAAF10 LOC554206
INTS14 JMJD7 TXLNB GRPEL1 COX7B CARNMT1 TIMM10B LOC100128554 CXCL6 EFCAB11 NRG4
